GO term: negative regulation of toll-like receptor signaling pathway
Species: Xenopus tropicalis
Database: Gene Ontology annotations
Description: Any process that stops, prevents, or reduces the frequency, rate, or extent of toll-like receptor signaling pathway.
Identifier: GO:0034122
Synonyms: negative regulation of TLR signaling pathway; negative regulation of toll-like receptor signalling pathway
Parent terms: is a negative regulation of immune system process; is a negative regulation of signal transduction; is a regulation of toll-like receptor signaling pathway
Regulates: negatively regulates toll-like receptor signaling pathway
Child terms with annotated genes: negative regulation of MyD88-independent toll-like receptor signaling pathway (1)
Aspect: biological process
Evidence codes: IBA biological aspect of ancestor; IEA electronic annotation; ISS sequence or structural similarity

Genes annotated directly (2):
- lgr4 (leucine-rich repeat containing G protein-coupled receptor 4): acts upstream of or within, ISS
- otud4 (OTU deubiquitinase 4): acts upstream of or within, IEA | involved in, IBA

Further genes annotated to more specific terms (1):
sarm1
